Disease: Polygenic hypercholesterolemia
Species: Homo sapiens
Database: DisGeNET, all sources
UMLS: C0342880
Class: Disease or Syndrome

Score below 0.1, mostly text-mined (10):
LDLR, PCSK9, APOE, LIPA, AGTR1, LPA, SREBF2, CNBP, ABCG5, ABCG8
